RAB41
Homo sapiens, miEAA, miRTarBase mature

microRNAs (6):
hsa-miR-4659a-5p, hsa-miR-4659b-5p, hsa-miR-5588-3p, hsa-miR-6507-3p, hsa-miR-764, hsa-miR-7977
